GO term: spliceosomal tri-snRNP complex
Species: Danio rerio
Database: Gene Ontology annotations
Description: A spliceosomal snRNP complex that is formed by the association of the U4/U6 (or U4atac/U6atac) snRNP with the U5 snRNP.
Identifier: GO:0097526
Parent terms: is a spliceosomal snRNP complex
Child terms with annotated genes: U4/U6 x U5 tri-snRNP complex (8)
Aspect: cellular component
Evidence codes: IBA biological aspect of ancestor

Genes annotated directly (3):
- lsm7 (LSM7 homolog, U6 small nuclear RNA and mRNA degradation associated): part of, IBA
- prpf31 (PRP31 pre-mRNA processing factor 31 homolog (yeast)): part of, IBA
- snrpg (small nuclear ribonucleoprotein polypeptide G): part of, IBA

Further genes annotated to more specific terms (7):
cfap410, snrpe, prpf18, lsm6, lsm8, prpf6, lsm3
